microRNA set: mir-676
Organism: Sus scrofa
Source: miEAA, miRBase Family precursor

microRNAs (2):
- ssc-mir-676-2
- ssc-mir-676-1
